Transcription factor: Tbx6 (T-box 6) (part 2 of 3)
Species: Mus musculus
Database: UniBind robust binding sites
Method: ChIP-seq peaks with a well-placed motif match, within 1000 bases of a transcription start site; from most of the collection's experiments

Genes with a site, most supported first, continued:
Troap, Gm34284, C1ql4, Dnajc22, Prpf40b, Fmnl3, Nckap5l, Aqp6, Racgap1, Smarcd1, Gm16537, Cox14, Cers5, Lima1, Gm49494, Larp4, ENSMUSG00000100084, Dip2b, Tfcp2, Pou6f1, Gm49492, Dazap2, ENSMUSG00000097093, Slc4a8, Fignl2,
Gm16031, Acvr1b, Tamalin, A330009N23Rik, Nr4a1, Atg101, Krt87, Eif4b, Zfp740, Rarg, Slc61a1, Espl1, Gm49479, Aaas, Gm36246, Pcbp2, Tarbp2, ENSMUSG00000052414, Atf7, Atp5mc2, Mir688, Cbx5, Hnrnpa1, Copz1, Zfp385a,
Gm37322, Zfp597, ENSMUSG00000005983, Ift38, ENSMUSG00000103481, Trap1, Srl, Tfap4, Glis2, Coro7, Cdip1, Ubald1, Mgrn1, Anks3, Dnaaf8, Glyr1, Ubn1, Tmem114, Mettl22, Usp7, Hapstr1, Atf7ip2, Dexi, Clec16a, Socs1,
Rmi2, Snn, Zc3h7a, Rsl1d1, 2610020C07Rik, Cpped1, A930007A09Rik, Rrn3, Ntan1, ENSMUSG00000099314, Mpv17l, Pdxdc1, Cep20, Yars2, Mapk1, Rimbp3, Tmem191, Snap29, Pi4ka, Lztr1, Smpd4, Ccdc74a, Klhl22, Dgcr2, Gm20518,
Slc25a1, Dgcr8, Arvcf, Comt, Txnrd2, Gnb1l, Rtl10, Septin5, Gm49601, Cdc45, Ufd1, Hira, Mrpl40, B3gnt5, Yeats2, Eif2b5, Abcf3, Gm15760, Vwa5b2, Gm49748, Psmd2, Eif4g1, Clcn2, Polr2h, Chrd,
Ephb3, Gm49750, Vps8, Map3k13, 1300002E11Rik, Igf2bp2, Tra2b, Etv5, ENSMUSG00000116847, Gm15651, Dnajb11, Tbccd1, Rfc4, ENSMUSG00000116733, Gm31583, Lpp, Ccdc50, Gm1968, 4632428C04Rik, Hes1, Atp13a3, ENSMUSG00000116946, Gm46560, Nrros, Wdr53,
Fbxo45, Pcyt1a, Tfrc, Fyttd1, Rubcn, Iqcg, Rpl35a, Lmln, Zfp148, 1700007L15Rik, Kalrn, Ccdc14, E130310I04Rik, Hacd2, ENSMUSG00000116840, Adcy5, Sema5b, Hspbap1, Fam162a, Mix23, Stxbp5l, Rabl3, Gtf2e1, ENSMUSG00000084602, Lrrc58,
Gsk3b, Timmdc1, Mir6540, Ccdc191, Qtrt2, Naa50, Sidt1, Spice1, Cfap44, Boc, Mir3081, Gtpbp8, Atg3, Slc35a5, Cip2a, Dzip3, Ift57, Cd47, Cep97, Zbtb11, ENSMUSG00000102101, Pcnp, Senp7, Tfg, Tbc1d23,
Cpox, Cldnd1, Arl6, 4930547E14Rik, Nsun3, 4930453N24Rik, ENSMUSG00000095094, Rbm11, Gm21816, Cxadr, Gabpa, Atp5pf, Cyyr1, Adamts1, Ltn1, Bach1, Tiam1, Sod1, Scaf4, Gm49714, Mis18a, Cfap298, ENSMUSG00000116607, Synj1, Paxbp1,
4931406G06Rik, Olig2, Olig1, Il10rb, A930006K02Rik, Gm49626, Gm49625, Ifnar1, Tmem50b, Itsn1, Cryzl1, Atp5po, ENSMUSG00000087190, Mrps6, Slc5a3, Gm49711, Smim11, Rcan1, Cbr1, Morc3, Chaf1b, Pigp, Ttc3, Vps26c, Dyrk1a,
Gm31641, Ets2, Psmg1, Brwd1, ENSMUSG00000117289, Hmgn1, Igsf5, Gm49948, Prdm15, C2cd2, A630089N07Rik, Scaf8, Gm21926, ENSMUSG00000116838, Gm41517, Arid1b, Tmem242, Zdhhc14, Synj2, Serac1, Gtf2h5, Tulp4, ENSMUSG00000116644, Mpc1, Sft2d1,
4930506C21Rik, Gm49987, T, 1700010I14Rik, Qki, Mrpl18, Tcp1, Afdn, Tcte2, Gm49936, Gm5091, Tbp, Psmb1, Prdm9, Chd1, Rgmb, Zfp960, Gm5165, Lnpep, ENSMUSG00000116768, Zfp677, Zfp54, Zfp51, Gm49691, Zfp948,
Zfp983, ENSMUSG00000117070, Zfp229, ENSMUSG00000098164, Zfp40, 6330415G19Rik, Zfp213, Zfp13, Hcfc1r1, Thoc6, Cldn6, Paqr4, Flywch1, Gm16275, Srrm2, Elob, Prss22, Kctd5, Pdpk1, Tbc1d24, Tedc2, Abca3, Abca17, Rnps1, D330041H03Rik,
Eci1, E4f1, Pgp, Mlst8, Traf7, Snord60, Rab26os, Rps2, Snora64, Snora78, ENSMUSG00000090101, Ndufb10, Mapk8ip3, Ift140, Cramp1, Telo2, Tsr3, Gnptg, Ube2i, Cacna1h, Lmf1, Gng13, Antkmt, Fbxl16, Wdr24,
Jmjd8, Wdr90, Rab40c, Gm16278, Capn15, 1700022N22Rik, Nme4, Fam234a, Dusp1, Atp6v0e, Crebrf, Phf1, Cuta, Syngap1, Zbtb9, Gm50253, Gm49793, Hmga1, Gm49774, Smim29, ENSMUSG00000116884, Nudt3, Rps10, ENSMUSG00000087387, Gm49804,
Pacsin1, ENSMUSG00000086485, Ilrun, Taf11, Anks1, Gm49801, ENSMUSG00000117263, Tcp11, Gm50238, Scube3, ENSMUSG00000002250, Rpl10a, Gm49889, Tead3, Fkbp5, ENSMUSG00000066170, ENSMUSG00000097714, Mapk14, Brpf3, Gm49864, Srsf3, Gm16196, Cdkn1a, ENSMUSG00000117050, Cpne5,
Gm10045, Mtch1, Gm26885, Gm36199, Pim1, Rnf8, ENSMUSG00000098374, ENSMUSG00000117376, Mdga1, ENSMUSG00000086534, Zfand3, Gm50019, Glo1, Gm50248, ENSMUSG00000118119, Glp1r, Umodl1, Gm50218, Wdr4, Gm50103, Gm49999, Sik1, Hsf2bp, Rrp1b, Pdxk-ps,
Wiz, Cyp4f17, Zfp871, ENSMUSG00000091968, Zfp952, Zfp81, Adamts10, Rab11b, ENSMUSG00000090952, Cd320, Kifc1, B3galt4, H2-K2, Slc39a7, Rxrb, Gm20427, Gm50333, Brd2, Gm50336, H2-DMa, Gm50335, Tsbp1, ENSMUSG00000082103, Notch4, Ppt2,
Gm20460, Atf6b, Dxo, Whr1, Zbtb12, Ehmt2, Lsm2, ENSMUSG00000073415, Vars1, Msh5, Ddah2, Csnk2b, Gpank1, Bag6, Aif1, Ddx39b, Gm22589, Mir6975, Cchcr1, Tcf19, Psors1c2, Gtf2h4, Tubb5, Nrm, Ppp1r18,
ENSMUSG00000087443, Mrps18b, Ppp1r10, Gnl1, Prr3, H2-T24, Rpp21, Trim39, Trim26, Rnf39, Polr1has, Polr1h, ENSMUSG00000106106, ENSMUSG00000118642, ENSMUSG00000095188, Cd2ap, Tnfrsf21, Ankrd66, Slc25a27, Cyp39a1, Clic5, Gm49872, Runx2, ENSMUSG00000073394, Supt3,
Cdc5l, B230354K17Rik, Tmem151b, Mrpl14, Tmem63b, 1600014C23Rik, F630040K05Rik, Mrps18a, Polh, Xpo5, Polr1c, Yipf3, Tjap1, Dlk2, Abcc10, Cul9, Ptk7, Cul7, Rrp36, Mea1, Klhdc3, Pex6, Cnpy3, Pex39, Rpl7l1,
Tbcc, Ubr2, Taf8, Ccnd3, Gm20517, Bysl, Med20, Usp49, Tomm6, Tomm6os, Frs3os, Pgc, Tfeb, Foxp4, Daam2, Kif6, Rftn1, Dazl, Plcl2, Satb1, ENSMUSG00000103753, Rab5a, St6gal2, Zfp959, Zfp119b,
Shd, Mpnd, Chaf1a, Ubxn6, Plin5, Sema6b, Mydgf, Mir7b, A230051N06Rik, Plin3, Uhrf1, Kdm4b, Ptprs, Safb2, Safb, Dus3l, Rfx2, Mllt1, Alkbh7, Gtf2f1, ENSMUSG00000109739, Khsrp, Crb3, Slc25a23, Cd70,
Gpr108, Trip10, Efna5, Fer, A930002H24Rik, Man2a1, Vapa, Ralbp1, ENSMUSG00000117335, Ddx11, Epb41l3, ENSMUSG00000097282, Tgif1, Myl12a, Gm49909, Myom1, Smchd1, Spdya, Spdyaos, Ypel5, Lclat1, Memo1, Dpy30, Spast, Slc30a6,
Fam98a, Cdc42ep3, Cyp1b1, Gm19689, Pkdcc, Eml4, Cox7a2l, Kcng3, ENSMUSG00000117611, Gm19696, Zfp36l2, Thada, Plekhh2, Ppm1b, 1110020A21Rik, Prepl, Camkmt, ENSMUSG00000098775, Six3os1, ENSMUSG00000098323, Prkce, Epas1, Pigf, Cript, Socs5,
Ttc7, 4833418N02Rik, 0610012D04Rik, Calm2, ENSMUSG00000117361, Foxn2, Ppp1r21, Gm50056, Crem, Gm6225, Zeb1, ENSMUSG00000063087, ENSMUSG00000103138, Arhgap12, Epc1, Mir1893, Gm28529, Rab18, Mkx, ENSMUSG00000117356, Mpp7, Wac, ENSMUSG00000117505, Fzd8, Colec12,
Thoc1, Greb1l, Esco1, Snrpd1, Gata6, Riok3, Npc1, Osbpl1a, Gm49970, Zfp521, Taf4b, Kctd1, Cdh2, Gm50083, Dsg2, Trappc8, Rnf125, Klhl14, 4930426D05Rik, Zscan30, Zfp24, Ino80c, Tpgs2, AW554918, Gm24246,
ENSMUSG00000095685, Sap130, Ammecr1l, Wdr33, Iws1, Camk4, ENSMUSG00000097710, Nrep, Gm10549, Gm22788, Apc, Reep5, Pkd2l2, Fam13b, Wnt8a, Fam53c, Kdm3b, Reep2, Egr1, Ctnna1, ENSMUSG00000062742, Snhg4, ENSMUSG00000088059, Mir1949, Matr3,
Prob1, Ube2d2a, Cxxc5, ENSMUSG00000100320, Gm50399, Gm41693, ENSMUSG00000118358, Pura, Ankhd1, Tmco6, Zmat2, ENSMUSG00000095604, Pcdhgc3, Diaph1, Dele1, 1700086O06Rik, Gm23205, Gnpda1, Gm50344, Fgf1, Nr3c1, Yipf5, Lars1, Tcerg1, Dpysl3,
Mcc, A930012L18Rik, Kcnn2, ENSMUSG00000118074, Pggt1b, Ccdc112, Fem1c, Gm5095, Dtwd2, Gm16283, Tnfaip8, Snx2, Snx24, Prdm6, Gm19466, Zfp608, Gm4221, Lmnb1, Marchf3, Gm19500, Slc27a6, Chsy3, Rbm22, Synpo, Ndst1,
Tcof1, Slc26a2, Ppargc1b, Csnk1a1, Grpel2, 1500015A07Rik, Fbxo38, Spink10, Txnl1, Wdr7, Rps15-ps3, Atp8b1, Zfp532, ENSMUSG00000117992, Sec11c, Mppe1, Cidea, B430212C06Rik, Prelid3a, Ptpn2, Ldlrad4, Mc5r, Tcf4, 4930503L19Rik, Stard6,
Mbd2, Mex3c, Smad4, Elac1, Me2, Mapk4, Gm9925, Myo5b, Rpl17, Gm23301, Snord58b, Dym, Gm20544, Smad7, Ctif, Zbtb7c, Smad2, Pias2, Haus1, Pstpip2, Epg5, Setbp1, Gm50195, Slc66a2, Ctdp1,
Nfatc1, Gm50292, Zfp236, Gm10524, Gm30889, Zfp516, Ptgr3, Gm7289, Cndp2, Timm21, Fbxo15, Tmx3, Tesmin, Ppp6r3, ENSMUSG00000117739, Chka, ENSMUSG00000082848, Ndufs8, Acy3, Doc2g, Ndufv1, Cdk2ap2, Aip, Rps6kb2, ENSMUSG00000097233,
ENSMUSG00000093346, Ssh3, Ankrd13d, Kdm2a, Rhod, A930001C03Rik, Pcx, Lrfn4, Rbm4, Rbm14, Gm21992, Actn3, Zdhhc24, Peli3, Mrpl11, Slc29a2, Brms1, LOC132660285, Rab1b, Sf3b2, Gm50203, Eif1ad, Banf1, Drap1, AI837181,
Ccdc85b, Efemp2, Mus81, Snx32, Kat5, Rela, Sipa1, Map3k11, Pcnx3, Gm16538, Malat1, ENSMUSG00000043488, Neat1, ENSMUSG00000098543, ENSMUSG00000098974, ENSMUSG00000098986, Tigd3, Tm7sf2, Cdca5, Zfpl1, Sac3d1, Snx15, Arl2, Ppp2r5b, Cdc42bpg,
Sf1, ENSMUSG00000079467, Rps6ka4, Prdx5, Trmt112, Esrra, Gpr137, Bad, Plcb3, Ppp1r14b, Fkbp2, Dnajc4, Stip1, Macrod1, Cox8a, Naa40, Rcor2, Mark2, Spindoc, ENSMUSG00000099923, Zfta, Rtn3, Plaat3, Slc3a2, Gm25855,
Gm25894, ENSMUSG00000108414, Tmem179b, Zbtb3, Hnrnpul2, Ttc9c, Bscl2, Gng3, Snora57, 1810009A15Rik, Mir5136, Gm49416, Ints5, Ganab, Mta2, Eef1g, Incenp, ENSMUSG00000118100, Gm50324, Fads3, Fads2, Fads1, ENSMUSG00000064032, Fen1, Tmem258,
Syt7, Sdhaf2, Cpsf7, Tmem216, Tmem138, Cyb561a3, Ddb1, Tkfc, A430093F15Rik, Slc15a3, ENSMUSG00000118027, Prpf19, Ms4a4d, Mrpl16, Stx3, Osbp, Zfp91, Lpxn, Gm44505, Psat1, Cep78, C130060C02Rik, Gna14, Prune2, Rfk,
Gm3443, 1110059E24Rik, Abhd17b, 2410080I02Rik, Smc5, Ptar1, Apba1, Tjp2, Pabir1, Zng1, Smarca2, Pum3, Rfx3, Plpp6, Spata6l, A930007I19Rik, Ermp1, Brd10, Gm50373, Uhrf2, Dkk1, Sgms1, Sgms1os1, Minpp1, Gm54639,
Atad1, Pten, Pank1, Pcgf5, Gm47735, Hectd2, Marchf5, Cpeb3, Hhex, Gm38345, Exoc6, Cyp26a1, Cep55, ENSMUSG00000069554, Hells, Tctn3, Entpd1, Ccnj, Pik3ap1, Lcor, Slit1, ENSMUSG00000088220, Frat1, Frat2, Zdhhc16,
Exosc1, Hoga1, Avpi1, R3hcc1l, Hps1, Gm16244, Cnnm1, Gm47936, Got1, Slc25a28, BC037704, Dnmbp, 4933403J19Rik, Gm50323, Scd2, Scd1, Ndufb8, Pax2, Slf2, Sema4g, Lzts2, Sfxn3, Lbx1, Poll, Dpcd,
Armh3, 4930505N22Rik, Ldb1, Nolc1, Nfkb2, Psd, Fbxl15, Slc68a1, Arl3, Sfxn2, Wbp1l, Borcs7, Taf5, Calhm2, Sh3pxd2a, Stn1, Sfr1, ENSMUSG00000092966, Itprip, Sorcs3, Gm30381, Mxi1, ENSMUSG00000097636, Dusp5, Gm50394,
Shoc2, Bbip1, Gpam, ENSMUSG00000118099, Tcf7l2, ENSMUSG00000099746, Dclre1a, Nhlrc2, Adrb1, Ccdc186, Fhip2a, B230217O12Rik, Trub1, Gfra1, ENSMUSG00000087956, Pdzd8, Emx2os, ENSMUSG00000043623, Fam204a, Nanos1, Grk5, Csf2ra, Nmt2, Dclre1c, Fam107b,
Sephs1, Optn, Upf2, Proser2, Usp6nl, ENSMUSG00000118578, Gm13391, Gm38386, Prkcq, Gm37975, Il15ra, Ankrd16, Fbh1, C1ql3, Vim, Plxdc2, ENSMUSG00000076950, Nebl, Gm13330, Skida1, Mllt10, Commd3, 4930426L09Rik, Pip4k2a, Ptf1a,
Ptf1aos, Etl4, ENSMUSG00000098575, Arhgap21, Gm13375, Enkur, Thnsl1, Gad2, Apbb1ip, Pdss1, ENSMUSG00000069136, Acbd5, Pnpla7, Mrpl41, Nsmf, ENSMUSG00000092845, Nrarp, Nelfb, Tubb4b, Tprn, Man1b1, Uap1l1, Paxx, Ptgds, C8g,
Fbxw5, Rabl6, Bmyc, Glt6d1, Camsap1, Ubac1, Tmem250, Sec16a, 0610009E02Rik, Agpat2, Snora17, Med22, Rpl7a, Gm23969, Adamtsl2, Fam163b, AA645442, Vav2, Gm25541, Gm13421, Fcnb, Ralgds, Tsc1, Setx, Ntng2,
Slc27a4, Urm1, Cercam, ENSMUSG00000039798, Odf2, Gle1, Sptan1, Dync2i2, Pkn3, Zer1, Tbc1d13, Spout1, Kyat1, Nup188, Dolk, Miga2, Dolpp1, Ier5l, Mir3089, Ntmt1, Tor1b, Fnbp1, Ass1, Fubp3, Mir6998,
Abl1, Gm13427, LOC139307843, Ciz1, St6galnac4, St6galnac6, Ak1, Fpgs, Cdk9, Mir2861, Mir3960, Stxbp1, ENSMUSG00000085397, Slc2a8, Garnl3, Mapkap1, Fbxw2, Hc, Cntrl, Rab14, Ggta1, Dab2ip, Ttll11, Mrrf, Rbm18,
Ptgs1, Pdcl, Strbp, Dennd1a, Gm27197, Lhx2, Psmb7, Nr6a1, Olfml2a, Arpc5l, Golga1, Scai, Lrp1b, Qtman, Zeb2, Orc4, Mbd5, Epc2, Kif5c, Gm13490, Rif1, Cacnb4, Stam2, Fmnl2, Galnt13,
Acvr1c, Tanc1, Wdsub1, Rbms1, Gca, Stk39, Dhrs9, Ppig, Phospho2, Cfap210, Sp5, Gad1, Gad1os, Gorasp2, Gm26558, Tlk1, Dcaf17, Mettl8, Dync1i2, Slc25a12, Hat1, Dlx2, Itga6, Pdk1, Map3k20,
Sp3os, Ola1, Atf2, Hoxd11, ENSMUSG00000104570, Hoxd8, Hoxd4, ENSMUSG00000085015, Hnrnpa3, Gm24574, Nfe2l2, Agps, Ift70b, Ift70a1, Zfp385b, Cwc22, Ube2e3, Itprid2, Dnajc10, Frzb, Nckap1, Zc3h15, Tfpi, Ctnnd1, Med19,
Tmx2, Gm28635, Zdhhc5, Clp1, Slc43a1, Aplnr, ENSMUSG00000085135, Or5j3, Fnbp4, Mtch2, Slc39a13, Madd, Acp2, ENSMUSG00000086206, Ddb2, Cstpp1, Ckap5, Harbi1, Atg13, ENSMUSG00000075036, Mdk, Dgkz, ENSMUSG00000087018, Phf21a, Pex16,
Syt13, Tspan18, Cd82, Alx4, Alkbh3, Api5, Prr5l, Ldlrad3, Trim44, Fjx1, Cat, Abtb2, Caprin1, Fbxo3, 4931422A03Rik, A930018P22Rik, Hipk3, Cstf3, Qser1, Prrg4, Wt1, Wt1os, ENSMUSG00000098459, Lgr4, Gm13940,
Emc7, Actc1, Aqr, Cdin1, Gm13977, G630016G05Rik, ENSMUSG00000086328, ENSMUSG00000103562, Spred1, Rasgrp1, Fsip1, 1700054M17Rik, Srp14, Bub1b, Pak6, Inafm2, Bahd1, Rad51, Rmdn3, Dnajc17, Zfyve19, Vps18, Ino80, Oip5os1, Mga,
Gm28042, ENSMUSG00000087458, Jmjd7, Snap23, Cdan1, Ubr1, Tmem62, ENSMUSG00000105465, Tubgcp4, Zscan29, Trp53bp1, Serf2, Hypk, Serinc4, Gm14021, Frmd5, Ctdspl2, Mageb3, Eif3j1, ENSMUSG00000104603, Sord, Duoxa2, Duox2, Dut, Fbn1,
Cep152, Shc4, Eid1, Galk2, Blvra, Itpripl1, Snrnp200, 1810024B03Rik, Ciao1, Tmem127, Adra2b, Kcnip3, Mtln, Bcl2l11, Morrbid, Mertk, Fbln7, Zc3h8, Zc3h6, Gm10762, Ttl, ENSMUSG00000087151, Chchd5, Gm14029, Slc20a1,
Gm56350, Ckap2l, Gm14023, Stk35, Vps16, Pced1a, Ptpra, Itpa, Slc4a11, Dnaaf9, Adissp, ENSMUSG00000087405, Spef1, Cdc25b, Adra1d, 5330413P13Rik, Pcna, ENSMUSG00000087377, Gpcpd1, Shld1, Chgb, Mcm8, Trmt6, Bmp2, Plcb1,
Snap25, Mkks, Slx4ip, Gm56450, Ism1, ENSMUSG00000085071, Tasp1, Ndufaf5, Esf1, Macrod2, Kif16bos, Snx5, Mgme1, Zfp133-ps, Sec23b, Dtd1, Insm1, A930019D19Rik, Kiz, Nkx2-2, Foxa2, ENSMUSG00000099304, Cd93, Nxt1, Gzf1,
Napb, Syndig1, ENSMUSG00000074737, Apmap, Acss1, E130215H24Rik, Nsfl1c, Fkbp1a, ENSMUSG00000087433, Slc52a3, Scrt2, Srxn1, Rbck1, Trib3, Sox12, H13, Bcl2l1, Tpx2, Xkr7, Pofut1, Plagl2, Kif3b, Asxl1, 2500004C02Rik, Nol4l,
ENSMUSG00000079001, Efcab8, Cdk5rap1, 1700003F12Rik, E2f1, Zfp341, ENSMUSG00000097602, Ahcy, ENSMUSG00000109877, Itch, Dynlrb1, Map1lc3a, Trp53inp2, Trpc4ap, Mmp24os1, Ergic3, 6430550D23Rik, Spag4, Cpne1, Rbm12, Gm28036, Phf20, Epb41l1, Gm14225, Aar2,
Dlgap4, Gm14169, Myl9, Rab5if, 5430405H02Rik, Samhd1, Rbl1, Blcap, Ctnnbl1, Tti1, Rprd1b, D630003M21Rik, Bpi, Ralgapb, Slc32a1, Gm14204, Gm14205, Ppp1r16b, Dhx35, Gm826, Mafb, Top1, Plcg1, Zhx3, Lpin3,
Gm16751, Gm22936, Oser1, ENSMUSG00000099632, Fitm2, ENSMUSG00000053353, Tomm34, Stk4, Sdc4, Dnttip1, Wfdc3, Snx21, Pcif1, Zfp335, Zfp335os, Slc12a5, Cdh22, Slc35h1, Elmo2, Zfp334, Zmynd8, ENSMUSG00000085274, Gm11465, Sulf2, Prex1,
Arfgef2, Znfx1, Zfas1, Gm25878, ENSMUSG00000098430, Slc9a8, Rnf114, Snai1, Ripor3, Gm14236, Atp9a, Sall4, Gm14261, Zfp217, Dok5, Mims2, Aurka, Cstf1, Tfap2c, Rbm38, Rab22a, Ppp4r1l-ps, Npepl1, Gnas, Gnasas1,
ENSMUSG00000099106, Atp5f1e, Prelid3b, Ppp1r3d, Fam217b, Lsm14b, Osbpl2, Slco4a1, Ntsr1, Mrgbp, Ogfr, Dido1, ENSMUSG00000085428, ENSMUSG00000088334, Ythdf1, Arfgap1, Ppdpf, Helz2, Gmeb2, Zbtb46, Uckl1, Zfp512b, Polr3k, Zfhx4, Pkia,
Zc2hc1a, Hey1, Mrps28, Tpd52, Zfp704, Gm16337, Fabp5, Lrrcc1, E2f5, Ca2, Ythdf3, Mir124-2hg, Armc1, Pde7a, Hps3, Agtr1b, Ect2, 1700125G22Rik, Fndc3b, Tnik, Rpl22l1, ENSMUSG00000103827, Mynn, Sec62, ENSMUSG00000097786,
Skil, Pik3ca, Zfp639, Gnb4, Actl6a, Ndufb5, Mrpl47, Ttc14, ENSMUSG00000106584, Sox2, Gm42693, Mir6378, Atp11b, Acad9, Anxa5, 1810062G17Rik, Mir7009, Exosc9, Ccna2, Bltp1, Afg2a, Nudt6, Gm43308, Plk4, Mfsd8,
Abhd18, Gm2011, 6430590A07Rik, Larp1b, Pgrmc2, ENSMUSG00000105297, Jade1, Gm38128, Pcdh10, 2610316D01Rik, Pabpc4l, Elf2, Mgarp, Naa15, Rab33b, Gm38160, 5031434O11Rik, Gm38200, Setd7, Maml3, Foxo1, ENSMUSG00000105481, Supt20, Exosc8, Alg5,
Smad9, Spart, Dclk1, Nbea, Wwtr1, Commd2, 1700007F19Rik, ENSMUSG00000104586, Tsc22d2, Serp1, Eif2a, Med12l, Gm43570, Arhgef26, Miso1, Slc33a1, Gm26850, Gmps, Ssr3, ENSMUSG00000048916, ENSMUSG00000103513, Tiparp, 4931440P22Rik, Lekr1, ENSMUSG00000103620,
Ccnl1, Gm37305, Shox2, Rsrc1, Mlf1, Gfm1, Lxn, Schip1, 1110032F04Rik, Gm17641, Ift80, Smc4, Trim59, Ppm1l, Gm37213, ENSMUSG00000077050, Serpini1, Pdcd10, Fstl5, Ppid, Etfdh, 4930579G24Rik, Gucy1b1, Map9, Rbm46,
Sfrp2, Tmem131l, Mnd1, Fbxw7, Glt28d2, Gm37240, ENSMUSG00000106508, Lrba, Kirrel1, Prcc, Hdgf, Mrpl24, Mettl25b, Isg20l2, Naxe, Mef2d, 1700113A16Rik, ENSMUSG00000097280, Rhbg, Bglap3, Slc25a44, Lmna, Gm37584, Ubqln4, Lamtor2,
Arhgef2, ENSMUSG00000093390, Rxfp4, Msto1, Rusc1, Fdps, ENSMUSG00000105204, Hcn3, Scamp3, Entrep3, ENSMUSG00000086718, Gba1, Mtx1, Thbs3, Mir92b, Efna1, Efna3, Efna4, ENSMUSG00000097004, Zbtb7b, Flad1, Shc1, Pmvk, Ube2q1, 4632404H12Rik,
Gm55835, Atp8b2, Hax1, Gm19710, Ltap1, Ubap2l, Gm53012, Tpm3, Jtb, Slc39a1, Slc27a3, Snapin, Chtop, S100a13, S100a1, ENSMUSG00000077085, Them5, Rorc, Gm38411, Gm43401, Tdrkh, ENSMUSG00000097515, Gm42463, Snx27, Cgn,
Psmb4, ENSMUSG00000085956, Psmd4, Pip5k1a, Vps72, Lysmd1, Scnm1, Sema6c, Gabpb2, Gm16740, Cdc42se1, Mllt11, Bnipl, Mindy1, Cers2, ENSMUSG00000093424, Arnt, Mir7014, Prpf3, Gm26594, Aph1a, Ca14, Anp32e, Otud7b, Bola1,
H2bc21, H2ac20, Gm15444, ENSMUSG00000106431, H2ac18, Gm20634, ENSMUSG00000105610, H4c14, Gm38227, Gm42743, H3c13, Gm20628, H2bc18, ENSMUSG00000097299, ENSMUSG00000097539, ENSMUSG00000064796, Terc, ENSMUSG00000095513, Txnip, Rbm8a, 6330549D23Rik, Pias3, Rnf115, Polr3c, Cd160,
Pdzk1, 4930442L01Rik, Gphr, Gja5, Acp6, Chd1l, Gm43075, Notch2, ENSMUSG00000085121, Wars2, Tent5c, ENSMUSG00000053957, Gm12485, Gm43463, Man1a2, Cd2, Slc22a15, Tspan2, Tspan2os, Csde1, Dennd2c, Trim33, Syt6, Hipk1, Dclre1b,
Ap4b1, Gm43064, Rsbn1, Slc16a1, Mov10, St7l, Capza1, Kcnd3, Kcnd3os, Ddx20, Rap1a, Kcna3, Rbm15, Strip1, ENSMUSG00000078604, Gstm6, Gstm3, Gstm1, Gstm4, Ampd2, Gnai3, Atxn7l2, Psma5, ENSMUSG00000085102, Mybphl,
Celsr2, Sars1, Cfap276, Elapor1, Tmem167b, Wdr47, Henmt1, ENSMUSG00000051638, Gm4859, Dph5, A930005H10Rik, Gpr88, Dbt, Sass6, Trmt13, Slc72a1, Agl, Ptbp2, Rwdd3, Alg14, Cnn3, Slc44a3, A530020G20Rik, Arhgap29, ENSMUSG00000057359,
Mir760, ENSMUSG00000105057, Fnbp1l, Pde5a, Usp53, Mettl14, Snora24, ENSMUSG00000104960, Tram1l1, Camk2d, Ank2, Larp7, Zgrf1, Neurog2, Alpk1, Gm28543, Pitx2, Elovl6, Gm35986, Gar1, Rpl34, Gm42997, Lef1, Dkk2, Cisd2,
Ppp3ca, H2az1, ENSMUSG00000105676, Dnajb14, Lamtor3, Gm43689, Trmt10a, Mttp, Metap1, Eif4e, Gm43723, Tspan5, Rap1gds1, Pdlim5, Pkn2, 9530052C20Rik, Gm43646, Lmo4, Sh3glb1, Col24a1, Ccn1, ENSMUSG00000097183, Ddah1, 2410004B18Rik, Rpf1,
ENSMUSG00000048652, Adgrl2, Gm43573, Fubp1, Dnajb4, Miga1, Zzz3, St6galnac5, Msh4, Acadm, Lhx8, 1810013D15Rik, Cth, Srsf11, Lrrc40, Gm43362, Lrrc7, Depdc1a, Wls, Tmem68, Tgs1, Chchd7, Sdcbp, Rab2a, Chd7,
Asph, ENSMUSG00000092724, Gdf6, Plekhf2, Ccne2, Esrp1, Rad54b, Gem, Pdp1, 1700123M08Rik, Tmem67, Gm37985, Runx1t1, Pip4p2, Tmem64, Nbn, Rmdn1, Ggh, Prdm13, Ccnc, Faxc, Klhl32, ENSMUSG00000046219, Gm11906, ENSMUSG00000076977,
Casp8ap2, Mdn1, Ankrd6, Ube2j1, 4933421O10Rik, Pm20d2, Akirin2, Zfp292, Aco1, Tzmp1, Topors, Ndufb6, Dnaja1, Mir207, Smu1, B4galt1, Spink4, Bag1, Chmp5, Nfx1, Ube2r2, Ubap2, Kif24, Nudt2, Myorg,
Dnai1, Sigmar1, Il11ra1, Dnajb5, Pigo, Atosb, ENSMUSG00000096974, Unc13b, Rusc2, Arhgef39, Tpm2, Gba2, Rgp1, Hint2, Reck, Glipr2, Clta, Gne, Rnf38, Zcchc7, Polr1e, Fbxo10, Exosc3, Dcaf10, Slc25a51,
Shb, Ncbp1, Tstd2, Trmo, Anp32b, Trim14, Gm16731, Alg2, Sec61b, Stx17, Erp44, Invs, Pgap4, Lexis1, Slc44a1, Tmem38b, Rad23b, Elp1, Abitram, Ctnnal1, Txn1, Svep1, ENSMUSG00000086470, Susd1, Ptbp3,
ENSMUSG00000046145, Hsdl2, E130308A19Rik, Snx30, Prpf4, Cdc26, Hdhd3, Alad, Pole3, 4933430I17Rik, Rgs3, Akna, Pappa, Megf9, Tle1, C630043F03Rik, Rasef, ENSMUSG00000085034, Kdm4c, ENSMUSG00000085482, Lurap1l, Nfib, Zdhhc21, Cer1, Snapc3,
Psip1, Gm11414, Rps6, Acer2, Mllt3, Gm12631, Mtap, ENSMUSG00000087659, Cdkn2a, Tusc1, Cyp2j9, Nfia, L1td1, Usp1, Dock7, Pgm1, Ror1, Ak4, Leprot, Pde4b, Dynlt5, Slc35d1, Prkaa2, Plpp3, Cyb5rl,
Mrpl37, Cdcp2, Tmem59, Tceanc2, Lrrc42, Ift25, Dio1, Ndc1, Glis1, ENSMUSG00000092723, Gm12899, Lrp8, Lrp8os3, ENSMUSG00000028612, Magoh, Czib, Podn, Gpx7, Tut4, Cc2d1b, Gm12743, Zfyve9, Rab3b, Eps15, Ttc39a,
Ttc39aos1, 9630013D21Rik, Dmrta2, ENSMUSG00000085256, Trabd2b, Gm12829, Gm12830, Stil, Pdzk1ip1, Efcab14, Gm29434, Nsun4, Rad54l, ENSMUSG00000028698, Gpbp1l1, Nasp, Prdx1, Ccdc163, Mmachc, Tesk2, Mutyh, Toe1, Zswim5, Eif2b3, Ptch2,
Dynlt4, Btbd19, Rps8, Gm26330, Snord55, Tmem53, Armh1, Rnf220, Eri3, Hyi, Med8, Szt2, Elovl1, Zfp691, Ppih, Ccdc30, Ppcs, Zmynd12, Hivep3, Foxo6, Scmh1, Gm8439, Gm45579, Nfyc, Exo5,
Zmpste24, Rlf, Cap1, Hpcal4, Nt5c1a, Pabpc4, Akirin1, Rragc, Gm12905, ENSMUSG00000084757, Pou3f1, ENSMUSG00000098760, Sf3a3, ENSMUSG00000096411, Cdca8, Airim, Dnali1, Snip1, Meaf6, Gm12932, Grik3, Mrps15, Lsm10, Thrap3, Adprs,
Ago3, Ago1, Ago4, Clspn, Psmb2, AU040320, Ncdn, Zmym4, Sfpq, ENSMUSG00000087470, Zscan20, Phc2, Zfp362, Trim62, Azin2, Ak2, Yars1, S100pbp, Sync, Rbbp4, Zbtb8os, Zbtb8b, Bsdc1, Marcksl1, Ccdc28b,
Txlna, Kpna6, Ptp4a2, Spocd1, 1700003M07Rik, Adgrb2, Zcchc17, Snrnp40, Ptpru, Mecr, Srsf4, Epb41, ENSMUSG00000084869, Ythdf2, Rab42, Snora16a, Snhg12, ENSMUSG00000105911, Trnau1ap, Snora73a, Snhg3, Med18, Sesn2, Atp5if1, Gm12999,
Ptafr, Eya3, Rpa2, Ppp1r8, Wasf2, Map3k6, Tmem222, ENSMUSG00000083241, Wdtc1, Slc9a1, Mir5122, Tent5b, Sfn, Pigv, Arid1a, Rps6ka1, Hmgn2, Dhdds, Gm13061, Lin28a, Crybg2, Sh3bgrl3, Fam110d, Pdik1l, Slc30a2,
Pafah2, Stmn1, ENSMUSG00000092812, Aunip, Man1c1, Rsrp1, Syf2, Clic4, Srrm1, Rcan3, Grhl3, 1700029M20Rik, Srsf10, Eloa, Id3, E2f2, Tcea3, ENSMUSG00000066178, Kdm1a, 1700013G24Rik, Hspg2, Rap1gap, Rap1gapos, Ece1, Eif4g3
